Organism: Danio rerio
Source: FishEnrichr library GO Biological Process GeneRIF Predicted zscore
Set type: genes predicted for the term from their co-expression with genes already linked to it

Genes (65):
- ephb4b (eph receptor B4b)
- prpf8 (pre-mRNA processing factor 8)
- smo (smoothened, frizzled class receptor)
- lamb1a (laminin subunit beta 1a)
- sulf1 (sulfatase 1)
- her7 (hairy and enhancer of split related-7)
- fbl (fibrillarin rRNA 2'-O-methyltransferase)
- cad (carbamoyl-phosphate synthetase 2, aspartate transcarbamylase, and dihydroorotase)
- entpd5a (ectonucleoside triphosphate diphosphohydrolase 5a)
- egf (epidermal growth factor)
- ajuba (ajuba LIM protein)
- fermt2 (FERM domain containing kindlin 2)
- shhb (sonic hedgehog signaling molecule b)
- spry4 (sprouty homolog 4 (Drosophila))
- shha (sonic hedgehog signaling molecule a)
- ccdc80 (coiled-coil domain containing 80)
- musk (muscle, skeletal, receptor tyrosine kinase)
- prdm5 (PR domain containing 5)
- tbxta (T-box transcription factor Ta)
- heatr1 (HEAT repeat containing 1)
- enpp1 (ectonucleotide pyrophosphatase/phosphodiesterase 1)
- crabp2a (cellular retinoic acid binding protein 2, a)
- pdgfra (platelet-derived growth factor receptor, alpha polypeptide)
- fzd7a (frizzled class receptor 7a)
- nog2 (noggin 2)
- sox9a (SRY-box transcription factor 9a)
- net1 (neuroepithelial cell transforming 1)
- lama1 (laminin subunit alpha 1)
- foxc1a (forkhead box C1a)
- sdc2 (syndecan 2)
- vclb (vinculin b)
- ror2 (receptor tyrosine kinase-like orphan receptor 2)
- cdx4 (caudal type homeobox 4)
- dusp6 (dual specificity phosphatase 6)
- tcf3a (transcription factor 3a)
- plod1a (procollagen-lysine, 2-oxoglutarate 5-dioxygenase 1a)
- scube3 (signal peptide, CUB domain, EGF-like 3)
- nucleolin (nucleolin multifunctional protein)
- fgfr1a (fibroblast growth factor receptor 1a)
- msgn1 (mesogenin 1)
- nolc1 (nucleolar and coiled-body phosphoprotein 1)
- akt2 (AKT serine/threonine kinase 2)
- abcc6a (ATP binding cassette subfamily C member 6a)
- col10a1a (collagen, type X, alpha 1a)
- pard6gb (par-6 family cell polarity regulator gamma b)
- fgfr3 (fibroblast growth factor receptor 3)
- fbn3 (fibrillin 3)
- gli2b (GLI family zinc finger 2b)
- gspt1l (G1 to S phase transition 1, like)
- igf2bp1 (insulin like growth factor 2 mRNA binding protein 1)
- vangl2 (VANGL planar cell polarity protein 2)
- amotl2a (angiomotin like 2a)
- rasl11b (RAS-like, family 11, member B)
- mmp15b (matrix metallopeptidase 15b)
- greb1 (growth regulating estrogen receptor binding 1)
- wnt5b (wingless-type MMTV integration site family, member 5b)
- yap1 (Yes1 associated transcriptional regulator)
- cemip2 (cell migration inducing hyaluronidase 2)
- nog1 (noggin 1)
- frem1b (Fras1 related extracellular matrix 1b)
- hspg2 (heparan sulfate proteoglycan 2)
- plxnb2a.1 (plexin b2a, tandem duplicate 1)
- sema3d (sema domain, immunoglobulin domain (Ig), short basic domain, secreted, (semaphorin) 3D)
- bmp3 (bone morphogenetic protein 3)
- igfbp3 (insulin like growth factor binding protein 3)

Set: oligodendrocyte progenitor proliferation (GO:0070444)
